# Abnormality of brain morphology

Organism: Homo sapiens
Source: Enrichr library DisGeNET
Set type: genes associated with a disease
Resource: https://www.disgenet.org

Genes (69):
ROS1, GTF3C1, PWWP2A, EPB41L1, CACNA1H, TUT1, STIL, SOX5, DSCAML1, ASXL3, SNAPIN, VPS13B, ULK2, HELZ, ARHGAP21, RARS2, GALC, INA, CPLX1, POMT2, CDON, PLCB1, MTO1, ITGA7, LARP7,
ASTN1, OPA1, CDK10, DHX37, GRIP1, FAM222A-AS1, KLHL15, USP11, DARS1, VARS1, ZEB2, NGLY1, SPG11, DHCR7, TTC1, SLC18A2, PLA2G6, PIGN, UBQLN1, TTI1, AP4B1, ZNF423, MCPH1, SYNE1, SACS,
MTRFR, AP4B1-AS1, ALDH7A1, AGBL2, PTCHD1, OGDHL, PTPRT, SMARCA1, MXRA8, SLITRK5, PRUNE1, KANK1, FAM222A, SVIL, ANK3, BCOR, IGFBP4, CDH4, HADH
